Organism: Drosophila melanogaster
Source: Alliance of Genome Resources curated wild-type expression

Genes expressed here (3):
- Or47a (Odorant receptor 47a): (adult stage, in situ reporter) PMID:10903570; (adult stage, in situ reporter) PMID:17220884; 5 more
- Orco (Odorant receptor co-receptor): (adult stage, in situ reporter) PMID:17289577
- rn (rotund): (adult stage, in situ reporter) PMID:24268416

Structure: adult olfactory receptor neuron Or47a
Adult olfactory receptor neuron (ORN) that expresses Or47a and Or33b (Benton et al., 2025). Its dendrite transduces signals from basiconic sensillum ab5 and it responds to esters (Benton et al., 2025). It innervates the antennal lobe glomerulus DM3 bilaterally, fasciculating with the antennal lobe commissure (Kaur et al., 2019). It develops from an Nba precursor (Benton et al., 2025). There are approximately 30 of these cells on each side (Grabe et al., 2016; Benton et al., 2025).
Identifier: FBbt:00067054
Synonyms: adult ORN Or47a; odorant receptor neuron DM3; odorant receptor neuron Or47a; ORN (Or47a); ORN ab5B; ORN_DM3
Parent terms: is a antennal olfactory receptor neuron of basiconic sensillum; is a bilateral antennal lobe receptor neuron
